atrial heart septal defect 6
Rattus norvegicus, Rat Genome Database disease ontology annotations

An atrial heart septal defect type 6 that has material basis in heterozygous mutation in the TLL1 gene on chromosome 4q32.

Identifier: DOID:0110111
Synonyms: ASD6; atrial septal defect 6
Parent terms: is a autosomal dominant disease; is a atrial heart septal defect
Evidence codes: ISO sequence orthology

Genes annotated directly (1):
- Tll1 (tolloid-like 1): ISO from CTD; ISO from OMIM; ISO from ClinVar PMID:10331975; 2 more
